Organism: Mus musculus
Source: miEAA, GO Annotations indirect mature

microRNAs (1):
mmu-miR-30e-5p

microRNA set: gamma-aminobutyric acid metabolic process (GO:0009448)
